Transcription factor: ZNF384 (zinc finger protein 384)
Organism: Homo sapiens
Source: TFLink, small- and large-scale evidence (part 3 of 3)

Targets, continued:
RAN, RANBP1, RANBP10, RANBP17, RANBP2, RANBP6, RANBP9, RANGAP1, RAP1A, RAP1B, RAP1GAP2, RAP1GDS1, RAP2A, RAP2B, RAP2C, RAPGEF1, RAPGEF2, RAPGEF3, RAPGEF4, RAPGEF6, RAPGEFL1, RARA, RARS1, RARS2, RASA1,
RASAL2, RASD1, RASEF, RASGEF1B, RASGEF1C, RASGRF1, RASGRF2, RASGRP3, RASGRP4, RASIP1, RASL10A, RASL10B, RASSF3, RASSF8, RASSF9, RAVER1, RAVER2, RB1, RBBP4, RBBP5, RBBP6, RBBP7, RBBP8, RBBP9, RBCK1,
RBFOX2, RBIS, RBKS, RBL1, RBL2, RBM12, RBM12B, RBM15, RBM15B, RBM17, RBM18, RBM19, RBM20, RBM22, RBM23, RBM25, RBM27, RBM28, RBM3, RBM33, RBM38, RBM39, RBM4, RBM42, RBM43,
RBM45, RBM47, RBM48, RBM4B, RBM5, RBM6, RBM7, RBM8A, RBMS1, RBMS2, RBMS3, RBMX, RBP7, RBPJ, RBPMS, RBPMS2, RBSN, RBX1, RC3H1, RC3H2, RCAN1, RCAN2, RCAN3, RCC1, RCC1L,
RCC2, RCCD1, RCL1, RCOR1, RCOR3, RCSD1, RD3, RD3L, RDH10, RDH12, RDH14, RDH5, RDM1, RDX, REC8, RECQL5, REDIC1, REEP2, REEP3, REEP5, REEP6, REL, RELA, RELB, RELCH,
RELL1, RELN, RELT, RENBP, REP15, REPIN1, REPS1, REPS2, RER1, RERE, RERG, RESF1, REST, RETREG1, RETSAT, REV1, REV3L, REX1BD, REXO1, REXO2, REXO4, REXO5, RFC1, RFC2, RFC3,
RFC4, RFC5, RFESD, RFFL, RFK, RFLNB, RFPL1, RFTN1, RFWD3, RFX1, RFX2, RFX3, RFXANK, RFXAP, RGL2, RGL3, RGMA, RGMB, RGN, RGPD8, RGS1, RGS2, RGS3, RGS4, RGS5,
RGS6, RGS9BP, RHAG, RHBDD1, RHBDD2, RHBDD3, RHBDF1, RHBDF2, RHBDL2, RHBDL3, RHBG, RHCE, RHEB, RHEBL1, RHEX, RHNO1, RHOB, RHOBTB2, RHOBTB3, RHOC, RHOF, RHOG, RHOH, RHOQ, RHOT1,
RHOT2, RHOU, RHPN1, RHPN2, RIBC2, RIC1, RIC3, RIC8A, RIC8B, RICTOR, RIDA, RIF1, RIGI, RILPL1, RILPL2, RIMKLB, RIMS1, RIMS2, RIMS3, RIN1, RIN2, RING1, RINT1, RIOK1, RIOK2,
RIOX1, RIOX2, RIPK1, RIPK4, RIPOR1, RIPOR2, RIT1, RITA1, RLF, RLIG1, RLIM, RMC1, RMDN1, RMDN3, RMI1, RMND1, RMND5B, RNASE10, RNASE4, RNASE6, RNASE8, RNASEH1, RNASEH2A, RNASEH2B, RNASEH2C,
RNASEK, RNASEK-C17orf49, RNASET2, RND1, RND2, RND3, RNF10, RNF103, RNF11, RNF111, RNF113A, RNF114, RNF115, RNF121, RNF125, RNF126, RNF128, RNF13, RNF130, RNF135, RNF138, RNF139, RNF141, RNF144B, RNF145,
RNF146, RNF149, RNF151, RNF157, RNF166, RNF168, RNF175, RNF183, RNF185, RNF186, RNF187, RNF19A, RNF19B, RNF207, RNF208, RNF212B, RNF213, RNF214, RNF216, RNF217, RNF26, RNF31, RNF34, RNF38, RNF39,
RNF4, RNF41, RNF43, RNF44, RNF5, RNF6, RNF7, RNF8, RNFT1, RNFT2, RNGTT, RNMT, RNPEP, RNPS1, RO60, ROCK2, ROGDI, ROMO1, ROPN1L, ROR2, RORA, RP1L1, RP9, RPA1, RPA2,
RPAP1, RPAP2, RPAP3, RPE, RPEL1, RPGR, RPGRIP1, RPGRIP1L, RPH3AL, RPIA, RPL10A, RPL11, RPL12, RPL13, RPL13A, RPL14, RPL18, RPL18A, RPL19, RPL21, RPL22, RPL22L1, RPL23, RPL23A, RPL24,
RPL26, RPL26L1, RPL27, RPL29, RPL3, RPL32, RPL34, RPL35, RPL35A, RPL36, RPL36AL, RPL37, RPL38, RPL39L, RPL3L, RPL41, RPL5, RPL6, RPL7, RPL7A, RPL7L1, RPL8, RPL9, RPLP0, RPLP1,
RPLP2, RPN1, RPN2, RPP14, RPP21, RPP25L, RPP30, RPP38, RPP40, RPRD1A, RPRD1B, RPRD2, RPS10, RPS10-NUDT3, RPS11, RPS12, RPS13, RPS14, RPS15, RPS15A, RPS16, RPS17, RPS18, RPS19, RPS19BP1,
RPS2, RPS20, RPS21, RPS23, RPS24, RPS27, RPS27L, RPS29, RPS3, RPS3A, RPS4Y1, RPS6, RPS6KA1, RPS6KA5, RPS6KA6, RPS6KB1, RPS6KB2, RPS6KC1, RPS6KL1, RPS7, RPS8, RPS9, RPSA, RPTOR, RPUSD2,
RPUSD3, RPUSD4, RRAGA, RRAGC, RRAS, RRBP1, RRM1, RRM2, RRM2B, RRP1, RRP12, RRP15, RRP1B, RRP36, RRP7A, RRP8, RRP9, RRS1, RS1, RSAD1, RSBN1, RSBN1L, RSF1, RSL1D1, RSL24D1,
RSPH14, RSPH3, RSPH6A, RSPRY1, RSRC1, RSRC2, RSRP1, RTBDN, RTCA, RTEL1-TNFRSF6B, RTF1, RTF2, RTKN, RTKN2, RTL10, RTL6, RTL8A, RTN3, RTN4, RTN4IP1, RTN4RL1, RTN4RL2, RTP3, RTP4, RTRAF,
RTTN, RUBCN, RUBCNL, RUFY1, RUFY2, RUNDC1, RUNX1, RUNX1T1, RUNX2, RUNX3, RUSC2, RUSF1, RUVBL1, RUVBL2, RWDD1, RWDD2B, RWDD3, RWDD4, RXFP4, RXRB, RXYLT1, RYBP, RYK, RYR1, RYR2,
RYR3, S100A1, S100A10, S100A11, S100A13, S100A2, S100A4, S100B, S100PBP, S100Z, S1PR1, S1PR2, S1PR5, SAAL1, SAC3D1, SACK1D, SACK1G, SACM1L, SACS, SAE1, SAFB, SAFB2, SAG, SALL1, SAMD10,
SAMD11, SAMD13, SAMD14, SAMD3, SAMD4A, SAMD4B, SAMHD1, SANBR, SAP130, SAP18, SAP30, SAP30BP, SAP30L, SAPCD2, SAR1A, SAR1B, SARAF, SARDH, SARS2, SART1, SART3, SASH1, SASS6, SAT1, SAT2,
SATB1, SATB2, SAV1, SAXO1, SAXO5, SAXO6, SBF2, SBK1, SBNO1, SCAF1, SCAF11, SCAF4, SCAF8, SCAI, SCAMP1, SCAMP2, SCAMP3, SCAMP4, SCAMP5, SCAND1, SCAND3, SCAPER, SCD, SCFD1, SCFD2,
SCG2, SCG5, SCGB2A1, SCHIP1, SCLY, SCML1, SCML2, SCML4, SCN1A, SCN1B, SCN2A, SCN2B, SCN3A, SCN4B, SCN9A, SCNM1, SCNN1A, SCNN1D, SCNN1G, SCO2, SCP2, SCPEP1, SCRIB, SCRN1, SCRN2,
SCUBE2, SCYL2, SDAD1, SDC1, SDC2, SDCBP2, SDCCAG8, SDE2, SDF2, SDF2L1, SDF4, SDHA, SDHAF1, SDHAF2, SDHAF3, SDHB, SDHD, SDK1, SDR39U1, SDR42E2, SDSL, SEBOX, SEC11A, SEC13, SEC14L1,
SEC14L2, SEC14L5, SEC16A, SEC22B, SEC22C, SEC23A, SEC23IP, SEC24A, SEC24B, SEC24C, SEC24D, SEC31A, SEC31B, SEC61A2, SEC61B, SEC61G, SEC62, SEC63, SECISBP2, SECISBP2L, SECTM1, SEH1L, SEL1L, SEL1L2, SELE,
SELENOF, SELENOH, SELENOI, SELENOK, SELENOM, SELENOP, SELENOW, SELL, SEM1, SEMA3A, SEMA3B, SEMA3E, SEMA3G, SEMA4A, SEMA4B, SEMA4C, SEMA4D, SEMA4G, SEMA5B, SEMA6A, SEMA6B, SENP1, SENP2, SENP3, SENP5,
SENP6, SENP7, SENP8, SEPHS1, SEPHS2, SEPSECS, SEPTIN1, SEPTIN10, SEPTIN11, SEPTIN5, SEPTIN7, SEPTIN8, SEPTIN9, SERAC1, SERBP1, SERGEF, SERINC3, SERINC5, SERP1, SERPINA1, SERPINA11, SERPINA3, SERPINA6, SERPINB1, SERPINB6,
SERPINB9, SERPINC1, SERPIND1, SERPINE1, SERPINF1, SERPINF2, SERPING1, SERPINH1, SERTAD1, SERTAD2, SESN1, SESN2, SET, SETBP1, SETD1A, SETD1B, SETD2, SETD3, SETD4, SETD5, SETD6, SETD9, SETDB1, SETDB2, SETMAR,
SETX, SEZ6, SEZ6L2, SF1, SF3A2, SF3A3, SF3B1, SF3B2, SF3B3, SF3B4, SF3B5, SF3B6, SFI1, SFMBT1, SFMBT2, SFN, SFPQ, SFR1, SFSWAP, SFT2D1, SFT2D2, SFT2D3, SFTA2, SFXN1, SFXN2,
SFXN4, SGCA, SGCE, SGCZ, SGF29, SGIP1, SGK1, SGK2, SGK3, SGMS1, SGO1, SGPL1, SGPP1, SGSM2, SGSM3, SGTA, SGTB, SH2B1, SH2B2, SH2B3, SH2D2A, SH2D3A, SH2D3C, SH2D4A, SH2D5,
SH2D6, SH3BGR, SH3BGRL, SH3BP1, SH3BP4, SH3BP5, SH3D19, SH3GL1, SH3GLB1, SH3GLB2, SH3KBP1, SH3PXD2A, SH3RF2, SH3RF3, SHANK1, SHANK2, SHARPIN, SHBG, SHC1, SHC3, SHC4, SHCBP1L, SHD, SHF, SHFL,
SHH, SHKBP1, SHLD1, SHLD2, SHLD3, SHMT1, SHMT2, SHOC2, SHOX2, SHPK, SHPRH, SHQ1, SHROOM3, SHTN1, SIAE, SIAH2, SIDT1, SIDT2, SIGMAR1, SIK2, SIK3, SIL1, SIMC1, SIN3A, SIN3B,
SIPA1, SIPA1L1, SIPA1L3, SIRAL2, SIRT1, SIRT2, SIRT3, SIRT4, SIRT5, SIRT6, SIRT7, SIT1, SIX1, SIX5, SKA2, SKA3, SKAP1, SKI, SKIC2, SKIC8, SKIDA1, SKIL, SKP1, SLA2, SLAIN2,
SLAMF7, SLAMF9, SLBP, SLC10A4, SLC10A7, SLC11A1, SLC11A2, SLC12A2, SLC12A4, SLC12A6, SLC12A8, SLC13A3, SLC13A5, SLC16A1, SLC16A10, SLC16A11, SLC16A12, SLC16A14, SLC16A3, SLC16A4, SLC16A5, SLC16A7, SLC17A1, SLC17A2, SLC17A5,
SLC17A6, SLC17A7, SLC17A8, SLC17A9, SLC18B1, SLC19A2, SLC19A3, SLC1A4, SLC1A5, SLC1A6, SLC20A1, SLC20A2, SLC22A11, SLC22A15, SLC22A16, SLC22A2, SLC22A23, SLC22A24, SLC22A4, SLC22A5, SLC22A7, SLC22A9, SLC23A1, SLC23A3, SLC24A1,
SLC25A1, SLC25A10, SLC25A11, SLC25A12, SLC25A13, SLC25A14, SLC25A15, SLC25A16, SLC25A17, SLC25A19, SLC25A20, SLC25A22, SLC25A23, SLC25A24, SLC25A25, SLC25A27, SLC25A28, SLC25A29, SLC25A3, SLC25A30, SLC25A32, SLC25A33, SLC25A34, SLC25A36, SLC25A37,
SLC25A38, SLC25A39, SLC25A4, SLC25A40, SLC25A42, SLC25A43, SLC25A45, SLC25A46, SLC25A5, SLC25A51, SLC25A52, SLC25A6, SLC26A1, SLC26A10P, SLC26A11, SLC26A5, SLC26A6, SLC27A1, SLC27A3, SLC27A4, SLC27A5, SLC28A3, SLC29A1, SLC29A2, SLC29A3,
SLC2A1, SLC2A13, SLC2A14, SLC2A3, SLC2A4, SLC2A4RG, SLC2A5, SLC2A7, SLC2A8, SLC2A9, SLC30A1, SLC30A5, SLC30A6, SLC30A7, SLC30A9, SLC31A1, SLC33A1, SLC33A2, SLC35A3, SLC35B1, SLC35B4, SLC35D1, SLC35D2, SLC35D4, SLC35E1,
SLC35E2A, SLC35E2B, SLC35E4, SLC35F2, SLC35F5, SLC35F6, SLC35H1, SLC36A1, SLC36A4, SLC37A3, SLC38A10, SLC38A12, SLC38A3, SLC38A6, SLC38A7, SLC38A8, SLC38A9, SLC39A1, SLC39A11, SLC39A14, SLC39A3, SLC39A6, SLC39A7, SLC39A8, SLC39A9,
SLC3A1, SLC3A2, SLC41A2, SLC43A2, SLC44A1, SLC44A2, SLC44A3, SLC44A4, SLC45A1, SLC45A4, SLC47A2, SLC4A1, SLC4A1AP, SLC4A2, SLC4A7, SLC4A8, SLC4A9, SLC51A, SLC51B, SLC52A1, SLC5A10, SLC5A2, SLC5A4, SLC5A5, SLC60A1,
SLC60A2, SLC68A1, SLC6A12, SLC6A13, SLC6A15, SLC6A16, SLC6A6, SLC71A1, SLC71A2, SLC75A1, SLC7A11, SLC7A2, SLC7A6, SLC7A6OS, SLC7A7, SLC7A8, SLC7A9, SLC8A2, SLC8A3, SLC8B1, SLC9A1, SLC9A2, SLC9A6, SLC9A8, SLC9D1,
SLCO1A2, SLCO1B3, SLCO2B1, SLF1, SLF2, SLFN12L, SLIRP, SLIT1, SLIT2, SLIT3, SLITRK4, SLK, SLMAP, SLTM, SLU7, SLX4, SLX4IP, SLX9, SMAD1, SMAD2, SMAD3, SMAD4, SMAD5, SMAD6, SMAD7,
SMARCA1, SMARCA2, SMARCA4, SMARCA5, SMARCAD1, SMARCAL1, SMARCC1, SMARCC2, SMARCD1, SMARCD2, SMARCE1, SMC2, SMC3, SMC4, SMC5, SMCHD1, SMCO1, SMCO2, SMCO4, SMCR8, SMG1, SMG5, SMG6, SMG7, SMG8,
SMG9, SMIM12, SMIM13, SMIM14, SMIM15, SMIM18, SMIM19, SMIM20, SMIM26, SMIM28, SMIM29, SMIM3, SMIM33, SMIM38, SMIM5, SMIM7, SMIM8, SMKR1, SMLR1, SMPD1, SMPD3, SMPDL3B, SMU1, SMUG1, SMURF1,
SMYD3, SMYD4, SMYD5, SNAI1, SNAI2, SNAI3, SNAP23, SNAP29, SNAP47, SNAP91, SNAPC2, SNAPC3, SNAPC4, SNAPC5, SNAPIN, SNCA, SND1, SNF8, SNORC, SNRK, SNRNP200, SNRNP25, SNRNP27, SNRNP35, SNRNP40,
SNRNP48, SNRNP70, SNRPA, SNRPA1, SNRPB, SNRPB2, SNRPC, SNRPD1, SNRPD2, SNRPE, SNRPF, SNRPG, SNTA1, SNTB2, SNUPN, SNW1, SNX1, SNX10, SNX11, SNX13, SNX14, SNX15, SNX16, SNX17, SNX18,
SNX19, SNX2, SNX22, SNX25, SNX27, SNX29, SNX3, SNX30, SNX31, SNX33, SNX4, SNX5, SNX6, SNX7, SNX8, SNX9, SOAT1, SOAT2, SOCS1, SOCS2, SOCS3, SOCS4, SOCS5, SOCS6, SOD1,
SOD2, SON, SORBS1, SORBS2, SORBS3, SORCS1, SORD, SORL1, SOS1, SOS2, SOST, SOSTDC1, SOWAHA, SOWAHC, SOX10, SOX12, SOX13, SOX18, SOX5, SOX6, SOX7, SOX9, SP1, SP100, SP110,
SP140L, SP3, SP4, SP5, SP7, SP8, SPA17, SPACA3, SPACA4, SPACA6, SPACDR, SPAG1, SPAG17, SPAG4, SPAG6, SPAG7, SPAG8, SPAG9, SPARC, SPART, SPAST, SPATA12, SPATA13, SPATA2, SPATA20,
SPATA21, SPATA24, SPATA2L, SPATA3, SPATA4, SPATA45, SPATS2, SPC24, SPC25, SPCS1, SPDL1, SPDYA, SPDYC, SPECC1, SPECC1L, SPEF1, SPEF2, SPEG, SPEM3, SPEN, SPESP1, SPG11, SPG21, SPG7, SPHK1,
SPHK2, SPIC, SPICE1, SPIDR, SPIN4, SPINDOC, SPINK13, SPINK2, SPINK6, SPINT2, SPIRE1, SPIRE2, SPMAP1, SPMIP10, SPMIP11, SPMIP3, SPMIP4, SPN, SPNS1, SPNS3, SPOCD1, SPOCK1, SPOCK2, SPOP, SPOPL,
SPOUT1, SPP1, SPPL2A, SPPL2B, SPPL3, SPR, SPRED1, SPRED2, SPRED3, SPRING, SPRR2F, SPRY1, SPRY4, SPRYD3, SPRYD4, SPRYD7, SPSB1, SPSB2, SPTA1, SPTAN1, SPTBN1, SPTBN4, SPTLC1, SPTLC2, SPTSSA,
SPTY2D1, SQSTM1, SRARP, SRBD1, SRC, SRCAP, SRCIN1, SRD5A1, SRD5A3, SREBF2, SREK1, SREK1IP1, SRF, SRFBP1, SRGAP1, SRGAP3, SRGN, SRI, SRM, SRP14, SRP19, SRP54, SRP68, SRP72, SRP9,
SRPK2, SRPRA, SRPRB, SRRD, SRRM1, SRRM2, SRRM3, SRRM5, SRRT, SRSF1, SRSF10, SRSF11, SRSF2, SRSF3, SRSF4, SRSF5, SRSF6, SRSF7, SRSF9, SRXN1, SS18, SS18L2, SSB, SSBP1, SSBP4,
SSC4D, SSH1, SSH2, SSMEM1, SSNA1, SSPN, SSR2, SSR3, SSRP1, SSU72, SSX2IP, SSX3, ST13, ST18, ST20, ST3GAL2, ST3GAL4, ST3GAL6, ST6GAL1, ST6GALNAC2, ST6GALNAC4, ST6GALNAC6, ST7, ST7L, ST8SIA5,
STAB2, STAC2, STAC3, STAG1, STAG2, STAG3, STAM, STAM2, STAP1, STAP2, STAR, STARD10, STARD13, STARD7, STARD9, STAT1, STAT2, STAT3, STAT4, STAT5A, STAT5B, STAT6, STAU1, STC1, STC2,
STEAP1, STEEP1, STIL, STIM1, STIM2, STING1, STIP1, STK10, STK11, STK11IP, STK17A, STK3, STK32C, STK33, STK36, STK38L, STK4, STK40, STKLD1, STMN3, STMP1, STN1, STOM, STOML2, STOML3,
STON2, STOX1, STPG1, STPG2, STRA6, STRADA, STRAP, STRIP1, STRN, STRN3, STRN4, STT3A, STT3B, STUM, STX10, STX12, STX16, STX16-NPEPL1, STX18, STX1A, STX6, STX8, STXBP1, STXBP3, STXBP4,
STXBP5, STXBP6, STYK1, STYX, STYXL1, SUB1, SUCLA2, SUCO, SUDS3, SUFU, SUGCT, SUGP1, SUGP2, SUGT1, SULF2, SULT1A1, SULT1C2, SULT2B1, SULT4A1, SULT6B1, SUMF1, SUMF2, SUMO1, SUMO2, SUN1,
SUOX, SUPT16H, SUPT3H, SUPT5H, SUPT6H, SUPT7L, SUPV3L1, SURF2, SURF4, SURF6, SUSD1, SUSD4, SUV39H2, SUZ12, SV2B, SVBP, SVIL, SVOP, SWAP70, SYBU, SYCE2, SYCE3, SYCN, SYCP2, SYCP2L,
SYDE1, SYDE2, SYMPK, SYN1, SYN3, SYNE1, SYNE2, SYNGAP1, SYNGR2, SYNGR4, SYNJ1, SYNJ2, SYNM, SYNPO2, SYNPO2L, SYNRG, SYP, SYPL1, SYPL2, SYS1, SYS1-DBNDD2, SYT1, SYT11, SYT12, SYT17,
SYT2, SYT3, SYT7, SYVN1, SZRD1, SZT2, TAAR5, TAB1, TAB2, TAC4, TACC1, TACC3, TACO1, TADA1, TADA3, TAF11, TAF12, TAF13, TAF15, TAF1C, TAF1D, TAF2, TAF3, TAF4, TAF5,
TAF5L, TAF6, TAF6L, TAF7L, TAF8, TAFA1, TAFA3, TAFA4, TAGAP, TAL1, TALDO1, TAMM41, TANC2, TANGO2, TANGO6, TANK, TAOK1, TAOK3, TAP1, TAP2, TAPT1, TARBP1, TARBP2, TARDBP, TARS1,
TARS2, TAS1R1, TASOR, TASOR2, TASP1, TATDN2, TATDN3, TAX1BP3, TBC1D1, TBC1D10B, TBC1D13, TBC1D14, TBC1D15, TBC1D16, TBC1D17, TBC1D19, TBC1D20, TBC1D21, TBC1D22A, TBC1D22B, TBC1D23, TBC1D25, TBC1D30, TBC1D32, TBC1D4,
TBC1D5, TBC1D7, TBC1D8, TBC1D8B, TBC1D9, TBC1D9B, TBCA, TBCB, TBCC, TBCCD1, TBCD, TBCE, TBCEL, TBK1, TBKBP1, TBL1X, TBL1XR1, TBL2, TBL3, TBP, TBPL1, TBR1, TBX1, TBX18, TBX21,
TBX3, TBX4, TBX6, TBXA2R, TCAP, TCEA1, TCEA2, TCEAL9, TCEANC, TCEANC2, TCERG1, TCF12, TCF15, TCF19, TCF20, TCF24, TCF25, TCF3, TCF4, TCF7, TCF7L1, TCF7L2, TCFL5, TCHP, TCIRG1,
TCP1, TCP10L, TCP11L1, TCTN1, TCTN2, TCTN3, TDG, TDH, TDP1, TDP2, TDRD12, TDRD3, TDRD7, TDRD9, TEAD1, TEAD2, TEC, TECPR1, TECPR2, TECTA, TEDC1, TEDC2, TEF, TEFM, TEKT3,
TELO2, TEN1, TENM2, TENT2, TENT4A, TENT4B, TENT5A, TENT5B, TERF2, TERF2IP, TET1, TET2, TEX11, TEX12, TEX13D, TEX14, TEX15, TEX19, TEX2, TEX261, TEX30, TEX48, TEX54, TF, TFAP2A,
TFAP2D, TFAP4, TFB1M, TFB2M, TFCP2, TFCP2L1, TFDP2, TFE3, TFG, TFIP11, TFPI, TFPT, TFR2, TFRC, TGDS, TGFA, TGFB1, TGFB2, TGFB3, TGFBR2, TGFBR3, TGFBRAP1, TGIF1, TGIF2, TGIF2-RAB5IF,
TGM2, TGM3, TGM5, TGOLN2, TGS1, THADA, THAP10, THAP11, THAP12, THAP2, THAP3, THAP4, THAP5, THAP7, THBS1, THBS3, THBS4, THEM4, THEM5, THEM6, THG1L, THNSL1, THOC1, THOC2, THOC5,
THOC6, THOC7, THOP1, THRAP3, THRB, THRSP, THSD8, THTPA, THUMPD1, THUMPD3, TIA1, TIAL1, TIAM1, TIAM2, TICAM1, TICAM2, TICRR, TIGD1, TIGD2, TIGD3, TIGD4, TIGD5, TIMCC, TIMM10, TIMM10B,
TIMM13, TIMM17A, TIMM17B, TIMM21, TIMM22, TIMM29, TIMM44, TIMM50, TIMM9, TIMMDC1, TINAGL1, TINCR, TINF2, TIPE1, TIPE2, TIPE3, TIPIN, TIPRL, TJAP1, TJP3, TK1, TK2, TKFC, TKT, TLCD2,
TLCD3B, TLDC2, TLE1, TLE2, TLE3, TLE4, TLE6, TLL2, TLN1, TLN2, TLNRD1, TLR1, TLR3, TLR5, TLR6, TLX1, TLX2, TLX3, TM2D1, TM2D3, TM4SF18, TM4SF19, TM4SF5, TM6SF1, TM7SF2,
TM7SF3, TM9SF1, TM9SF2, TM9SF4, TMA16, TMBIM1, TMBIM4, TMBIM6, TMC2, TMC4, TMC5, TMC6, TMC7, TMC8, TMCC3, TMCO1, TMCO2, TMCO4, TMCO6, TMED1, TMED10, TMED2, TMED4, TMED5, TMED7,
TMED8, TMED9, TMEM100, TMEM101, TMEM102, TMEM106B, TMEM106C, TMEM107, TMEM108, TMEM11, TMEM115, TMEM116, TMEM120A, TMEM120B, TMEM121, TMEM123, TMEM126B, TMEM127, TMEM128, TMEM130, TMEM131, TMEM132A, TMEM134, TMEM135, TMEM138,
TMEM140, TMEM141, TMEM143, TMEM147, TMEM14A, TMEM14B, TMEM14C, TMEM150A, TMEM150B, TMEM150C, TMEM154, TMEM156, TMEM160, TMEM161A, TMEM161B, TMEM164, TMEM165, TMEM167A, TMEM167B, TMEM169, TMEM170A, TMEM175, TMEM177, TMEM179B, TMEM18,
TMEM181, TMEM183A, TMEM184A, TMEM184B, TMEM184C, TMEM185A, TMEM186, TMEM190, TMEM200A, TMEM200B, TMEM201, TMEM203, TMEM208, TMEM209, TMEM212, TMEM213, TMEM214, TMEM217, TMEM218, TMEM219, TMEM220, TMEM221, TMEM222, TMEM223, TMEM229B,
TMEM230, TMEM231, TMEM234, TMEM235, TMEM237, TMEM242, TMEM245, TMEM248, TMEM250, TMEM254, TMEM256, TMEM256-PLSCR3, TMEM258, TMEM259, TMEM260, TMEM263, TMEM265, TMEM267, TMEM268, TMEM272, TMEM275, TMEM278, TMEM33, TMEM37, TMEM38A,
TMEM38B, TMEM39A, TMEM39B, TMEM41A, TMEM41B, TMEM43, TMEM45A, TMEM50A, TMEM50B, TMEM51, TMEM59, TMEM60, TMEM62, TMEM63A, TMEM63B, TMEM65, TMEM68, TMEM69, TMEM70, TMEM74B, TMEM79, TMEM81, TMEM82, TMEM87B, TMEM89,
TMEM9, TMEM91, TMEM92, TMEM94, TMEM98, TMEM9B, TMOD1, TMOD2, TMOD3, TMPO, TMPPE, TMPRSS11F, TMPRSS12, TMPRSS13, TMPRSS3, TMPRSS4, TMPRSS7, TMPRSS9, TMSB10, TMSB4X, TMSB4Y, TMT1A, TMTC2, TMTC3, TMUB2,
TMX2, TMX3, TMX4, TNFAIP1, TNFAIP3, TNFAIP6, TNFAIP8, TNFRSF10A, TNFRSF10B, TNFRSF10C, TNFRSF10D, TNFRSF13C, TNFRSF17, TNFRSF1A, TNFRSF21, TNFRSF25, TNFRSF8, TNFSF13B, TNFSF14, TNFSF18, TNFSF4, TNIK, TNKS, TNNT1, TNPO2,
TNPO3, TNR, TNRC18, TNRC6A, TNRC6C, TNS4, TOB1, TOB2, TOE1, TOGARAM1, TOLLIP, TOM1L1, TOMM20, TOMM22, TOMM40, TOMM40L, TOMM5, TOMM6, TOMM70, TONSL, TOP1, TOP1MT, TOP2A, TOP2B, TOP3A,
TOP3B, TOP6BL, TOPBP1, TOPORS, TOR1A, TOR1B, TOR2A, TOR3A, TOR4A, TOX, TOX2, TOX4, TP53, TP53AIP1, TP53BP1, TP53BP2, TP53INP2, TP53RK, TPCN1, TPCN2, TPD52, TPD52L1, TPD52L2, TPGS1, TPGS2,
TPH2, TPI1, TPM1, TPM3, TPM4, TPMT, TPP2, TPPP3, TPR, TPRA1, TPRG1, TPRG1L, TPRKB, TPRN, TPST1, TPST2, TPX2, TRA2A, TRA2B, TRABD2A, TRADD, TRAF2, TRAF3, TRAF3IP2, TRAF3IP3,
TRAF4, TRAF6, TRAF7, TRAJ2, TRAJ21, TRAJ31, TRAJ53, TRAK2, TRAM1, TRAM1L1, TRAPPC1, TRAPPC10, TRAPPC11, TRAPPC12, TRAPPC13, TRAPPC14, TRAPPC2, TRAPPC2B, TRAPPC3, TRAPPC4, TRAPPC5, TRAPPC6A, TRAPPC6B, TRAPPC9, TRAV10,
TRAV16, TRAV17, TRAV18, TRAV38-2DV8, TRAV39, TRAV40, TRBV18, TRBV30, TREH, TRERF1, TREX1, TREX2, TRGJP2, TRIAP1, TRIB1, TRIB3, TRIM11, TRIM13, TRIM14, TRIM15, TRIM23, TRIM24, TRIM25, TRIM26, TRIM27,
TRIM28, TRIM31, TRIM33, TRIM34, TRIM35, TRIM36, TRIM37, TRIM39, TRIM4, TRIM40, TRIM41, TRIM44, TRIM45, TRIM46, TRIM47, TRIM52, TRIM56, TRIM59, TRIM63, TRIM64B, TRIM66, TRIM67, TRIM68, TRIM69, TRIM7,
TRIM75, TRIM8, TRIO, TRIOBP, TRIP10, TRIP11, TRIP12, TRIP4, TRIP6, TRIR, TRIT1, TRMO, TRMT1, TRMT10C, TRMT11, TRMT112, TRMT13, TRMT2A, TRMT2B, TRMT6, TRMT61B, TRMT9B, TRMU, TRNAU1AP, TRNP1,
TROAP, TRPC4AP, TRPC5OS, TRPM2, TRPM4, TRPM7, TRPM8, TRPS1, TRPT1, TRPV2, TRRAP, TRUB2, TSACC, TSC1, TSC22D1, TSC22D2, TSC22D3, TSC22D4, TSEN15, TSEN2, TSEN34, TSEN54, TSFM, TSHZ1, TSHZ2,
TSHZ3, TSKU, TSLIG1, TSLIG3B, TSLIG3C, TSN, TSNAX, TSNAX-DISC1, TSNAXIP1, TSPAN10, TSPAN12, TSPAN14, TSPAN16, TSPAN17, TSPAN31, TSPAN4, TSPAN6, TSPO2, TSPOAP1, TSPYL2, TSR2, TSR3, TSSC4, TSSK3, TSSK6,
TSTD1, TSTD2, TTBK1, TTBK2, TTC1, TTC13, TTC16, TTC17, TTC19, TTC21B, TTC23, TTC3, TTC31, TTC32, TTC33, TTC39A, TTC39B, TTC39C, TTC4, TTC5, TTC6, TTC7B, TTC9B, TTC9C, TTF1,
TTF2, TTI1, TTI2, TTK, TTL, TTLL1, TTLL12, TTLL13, TTLL2, TTLL3, TTLL4, TTLL5, TTLL6, TTLL7, TTPAL, TUBA1A, TUBA1C, TUBA3D, TUBA4A, TUBAL3, TUBB, TUBB2A, TUBB4B, TUBB8, TUBD1,
TUBE1, TUBG1, TUBGCP3, TUBGCP4, TUBGCP6, TUFM, TUFT1, TULP1, TULP2, TULP3, TULP4, TUSC2, TUSC3, TUT1, TUT4, TUT7, TVP23B, TWF1, TWSG1, TXLNA, TXN2, TXNDC11, TXNDC12, TXNDC16, TXNDC17,
TXNDC2, TXNDC9, TXNIP, TXNL1, TXNL4A, TXNRD1, TXNRD2, TYK2, TYMS, TYRO3, TYROBP, TYSND1, TYW1B, TYW2, TYW3, TYW5, TZMP1, U2AF1L4, U2AF2, U2SURP, UACA, UAP1, UBA1, UBA2, UBA3,
UBA5, UBA52, UBA6, UBAC1, UBAC2, UBALD1, UBALD2, UBAP1L, UBAP2, UBASH3A, UBASH3B, UBB, UBC, UBE2A, UBE2B, UBE2C, UBE2D2, UBE2D3, UBE2D4, UBE2E1, UBE2E3, UBE2F, UBE2F-SCLY, UBE2G1, UBE2H,
UBE2I, UBE2J1, UBE2J2, UBE2K, UBE2L6, UBE2O, UBE2Q1, UBE2Q2, UBE2R2, UBE2S, UBE2T, UBE2V1, UBE2V2, UBE2W, UBE2Z, UBE3A, UBE3B, UBE3D, UBE4A, UBE4B, UBFD1, UBL5, UBL7, UBLCP1, UBOX5,
UBP1, UBQLN1, UBQLN2, UBQLN4, UBR1, UBR2, UBR3, UBR4, UBR5, UBR7, UBTF, UBXN1, UBXN10, UBXN11, UBXN2A, UBXN2B, UBXN6, UBXN7, UBXN8, UCHL1, UCHL3, UCHL5, UCK2, UCKL1, UCN,
UCP2, UCP3, UEVLD, UFC1, UFD1, UFSP1, UFSP2, UGCG, UGGT1, UGGT2, UGP2, UGT1A5, UGT2A3, UGT2B4, UHMK1, UHRF2, UIMC1, ULBP1, ULK1, ULK2, ULK3, ULK4, UMODL1, UMPS, UNC119,
UNC13A, UNC13D, UNC45A, UNC50, UNC5B, UNC5CL, UNG, UNK, UNKL, UPF1, UPF3A, UPP1, UPP2, UPRT, UQCC1, UQCC3, UQCC4, UQCC6, UQCR10, UQCR11, UQCRB, UQCRC1, UQCRC2, UQCRFS1, UQCRH,
UQCRQ, URAD, URB1, URB2, URGCP, URI1, UROD, UROS, USB1, USE1, USF1, USF2, USF3, USH1G, USHBP1, USO1, USP1, USP10, USP11, USP13, USP15, USP18, USP19, USP2, USP20,
USP24, USP27X, USP28, USP3, USP30, USP31, USP32, USP33, USP34, USP35, USP36, USP37, USP38, USP39, USP4, USP40, USP42, USP43, USP44, USP45, USP48, USP49, USP50, USP53, USP54,
USP6NL, USP7, USP8, USP9X, USP9Y, USPL1, UST, UTP11, UTP14C, UTP15, UTP18, UTP23, UTP25, UTP3, UTP4, UTP6, UTRN, UTS2, UTS2B, UVRAG, UVSSA, UXS1, VAMP2, VAMP4, VAMP5,
VAMP7, VAMP8, VAPA, VAPB, VARS1, VARS2, VASN, VASP, VAT1L, VAV1, VAV3, VAX1, VCAN, VCF1, VCF2, VCL, VCPIP1, VCPKMT, VDAC2, VDAC3, VEGFA, VEGFB, VEZF1, VEZT, VGF,
VGLL4, VHL, VHLL, VIL1, VILL, VIM, VIPAS39, VIRMA, VIT, VKORC1, VMA12, VMA22, VMAC, VMO1, VMP1, VNN2, VNN3P, VPS11, VPS13A, VPS13B, VPS13C, VPS13D, VPS16, VPS18, VPS25,
VPS26A, VPS26B, VPS26C, VPS28, VPS29, VPS33A, VPS33B, VPS35, VPS35L, VPS36, VPS37B, VPS37D, VPS41, VPS4A, VPS50, VPS51, VPS52, VPS53, VPS54, VPS72, VPS8, VPS9D1, VRK1, VRK2, VRK3,
VRTN, VSIG1, VSIG10, VSIG2, VSIR, VSNL1, VSTM2L, VSTM5, VTA1, VTI1A, VTI1B, VWA2, VWA3A, VWA5A, VWA7, VWA8, WAC, WAPL, WARS1, WAS, WASF1, WASHC4, WASHC5, WASL, WBP1,
WBP1L, WBP2, WBP4, WDCP, WDFY1, WDFY2, WDFY3, WDHD1, WDPCP, WDR1, WDR11, WDR12, WDR18, WDR19, WDR20, WDR24, WDR25, WDR26, WDR27, WDR31, WDR33, WDR36, WDR37, WDR38, WDR4,
WDR43, WDR45, WDR45B, WDR47, WDR48, WDR53, WDR54, WDR55, WDR59, WDR5B, WDR6, WDR62, WDR64, WDR70, WDR73, WDR74, WDR75, WDR76, WDR77, WDR81, WDR82, WDR83OS, WDR86, WDR87, WDR88,
WDR89, WDR90, WDR91, WDR93, WDSUB1, WDTC1, WEE1, WFDC3, WIF1, WIPF1, WIPF2, WIPI1, WIPI2, WIZ, WNK1, WNK2, WNK4, WNT1, WNT2B, WNT4, WNT5A, WNT8B, WRAP53, WRN, WRNIP1,
WSB1, WSB2, WSCD2, WTAP, WWC1, WWOX, WWP1, WWP2, XBP1, XIAP, XK, XKR3, XKR8, XKR9, XPC, XPNPEP1, XPNPEP3, XPO1, XPO4, XPO5, XPO6, XPOT, XRCC1, XRCC2, XRCC3,
XRCC4, XRCC5, XRCC6, XRN1, XRN2, XRRA1, XTBD1, XXYLT1, XYLB, XYLT1, YAE1, YAF2, YAP1, YARS1, YARS2, YBEY, YBX1, YBX2, YBX3, YDJC, YEATS4, YES1, YIF1B, YIPF2, YIPF3,
YIPF4, YIPF7, YJU2, YJU2B, YKT6, YLPM1, YME1L1, YOD1, YPEL1, YPEL2, YPEL5, YTHDC1, YTHDF1, YTHDF2, YTHDF3, YWHAB, YWHAE, YWHAG, YWHAH, YWHAQ, YWHAZ, YY1, YY1AP1, ZACN, ZAN,
ZAR1L, ZBED1, ZBED11, ZBED8, ZBED8L, ZBP1, ZBTB10, ZBTB12, ZBTB17, ZBTB18, ZBTB20, ZBTB21, ZBTB22, ZBTB25, ZBTB26, ZBTB32, ZBTB33, ZBTB34, ZBTB35, ZBTB37, ZBTB38, ZBTB39, ZBTB4, ZBTB40, ZBTB41,
ZBTB43, ZBTB45, ZBTB46, ZBTB48, ZBTB5, ZBTB6, ZBTB7A, ZBTB7B, ZBTB8A, ZBTB9, ZC3H10, ZC3H11A, ZC3H11D, ZC3H12C, ZC3H12D, ZC3H13, ZC3H14, ZC3H15, ZC3H18, ZC3H3, ZC3H4, ZC3H6, ZC3H7A, ZC3H7B, ZC3H8,
ZC3HAV1, ZC3HC1, ZCCHC10, ZCCHC12, ZCCHC14, ZCCHC17, ZCCHC18, ZCCHC2, ZCCHC24, ZCCHC3, ZCCHC4, ZCCHC7, ZCCHC8, ZCCHC9, ZCRB1, ZCWPW1, ZCWPW2, ZDHHC12, ZDHHC14, ZDHHC16, ZDHHC17, ZDHHC18, ZDHHC19, ZDHHC2, ZDHHC24,
ZDHHC4, ZDHHC5, ZDHHC6, ZDHHC7, ZDHHC8, ZEB1, ZEB2, ZER1, ZFAND1, ZFAND3, ZFAND4, ZFAND5, ZFAND6, ZFAT, ZFC3H1, ZFHX2, ZFHX3, ZFHX4, ZFP1, ZFP30, ZFP36, ZFP36L1, ZFP36L2, ZFP42, ZFP57,
ZFP62, ZFP82, ZFP90, ZFP91, ZFP91-CNTF, ZFPL1, ZFPM1, ZFPM2, ZFR, ZFX, ZFY, ZFYVE1, ZFYVE16, ZFYVE19, ZFYVE26, ZFYVE28, ZFYVE9, ZG16, ZGLP1, ZGPAT, ZGRF1, ZHX1, ZHX1-C8orf76, ZHX2, ZHX3,
ZIC1, ZIC2, ZIM2, ZKSCAN1, ZKSCAN2, ZKSCAN4, ZKSCAN5, ZKSCAN7, ZKSCAN8, ZMAT1, ZMAT3, ZMAT5, ZMIZ1, ZMIZ2, ZMPSTE24, ZMYM1, ZMYM3, ZMYM4, ZMYM5, ZMYM6, ZMYND10, ZMYND12, ZMYND19, ZMYND8, ZNF10,
ZNF100, ZNF101, ZNF106, ZNF114, ZNF121, ZNF133, ZNF138, ZNF14, ZNF142, ZNF143, ZNF146, ZNF148, ZNF157, ZNF16, ZNF160, ZNF165, ZNF169, ZNF174, ZNF180, ZNF181, ZNF184, ZNF189, ZNF19, ZNF195, ZNF20,
ZNF200, ZNF202, ZNF205, ZNF207, ZNF212, ZNF213, ZNF217, ZNF219, ZNF221, ZNF224, ZNF226, ZNF227, ZNF230, ZNF233, ZNF234, ZNF236, ZNF25, ZNF250, ZNF251, ZNF253, ZNF256, ZNF257, ZNF26, ZNF260, ZNF263,
ZNF264, ZNF266, ZNF267, ZNF268, ZNF274, ZNF275, ZNF276, ZNF277, ZNF28, ZNF280C, ZNF280D, ZNF281, ZNF282, ZNF283, ZNF284, ZNF287, ZNF3, ZNF300, ZNF302, ZNF311, ZNF318, ZNF319, ZNF32, ZNF320, ZNF322,
ZNF324, ZNF324B, ZNF326, ZNF329, ZNF331, ZNF335, ZNF337, ZNF33B, ZNF34, ZNF341, ZNF343, ZNF346, ZNF347, ZNF35, ZNF350, ZNF354A, ZNF354B, ZNF362, ZNF365, ZNF366, ZNF367, ZNF382, ZNF384, ZNF385A, ZNF385B,
ZNF385C, ZNF394, ZNF396, ZNF397, ZNF398, ZNF407, ZNF408, ZNF410, ZNF414, ZNF416, ZNF417, ZNF423, ZNF425, ZNF426, ZNF428, ZNF432, ZNF433, ZNF436, ZNF438, ZNF440, ZNF441, ZNF442, ZNF443, ZNF444, ZNF45,
ZNF451, ZNF460, ZNF461, ZNF468, ZNF48, ZNF480, ZNF484, ZNF487, ZNF490, ZNF491, ZNF496, ZNF497, ZNF500, ZNF501, ZNF503, ZNF506, ZNF507, ZNF510, ZNF511, ZNF511-PRAP1, ZNF512, ZNF513, ZNF514, ZNF517, ZNF518A,
ZNF519, ZNF521, ZNF524, ZNF526, ZNF527, ZNF528, ZNF529, ZNF530, ZNF532, ZNF536, ZNF541, ZNF543, ZNF544, ZNF548, ZNF549, ZNF552, ZNF554, ZNF555, ZNF556, ZNF558, ZNF561, ZNF562, ZNF563, ZNF564, ZNF565,
ZNF567, ZNF569, ZNF57, ZNF570, ZNF571, ZNF572, ZNF573, ZNF574, ZNF575, ZNF576, ZNF579, ZNF580, ZNF581, ZNF583, ZNF584, ZNF585A, ZNF585B, ZNF586, ZNF587B, ZNF592, ZNF593, ZNF594, ZNF596, ZNF597, ZNF598,
ZNF605, ZNF608, ZNF609, ZNF611, ZNF613, ZNF615, ZNF616, ZNF618, ZNF619, ZNF620, ZNF621, ZNF622, ZNF623, ZNF624, ZNF625, ZNF625-ZNF20, ZNF627, ZNF628, ZNF629, ZNF638, ZNF639, ZNF646, ZNF649, ZNF653, ZNF655,
ZNF658, ZNF664, ZNF665, ZNF668, ZNF669, ZNF670, ZNF670-ZNF695, ZNF671, ZNF674, ZNF678, ZNF684, ZNF687, ZNF689, ZNF696, ZNF699, ZNF7, ZNF700, ZNF701, ZNF704, ZNF706, ZNF707, ZNF709, ZNF71, ZNF717, ZNF718,
ZNF721, ZNF74, ZNF740, ZNF746, ZNF747, ZNF749, ZNF750, ZNF75A, ZNF76, ZNF764, ZNF765, ZNF766, ZNF768, ZNF77, ZNF770, ZNF771, ZNF775, ZNF776, ZNF777, ZNF778, ZNF780A, ZNF780B, ZNF781, ZNF782, ZNF783,
ZNF784, ZNF785, ZNF786, ZNF787, ZNF788P, ZNF789, ZNF79, ZNF790, ZNF791, ZNF799, ZNF804A, ZNF805, ZNF808, ZNF821, ZNF823, ZNF827, ZNF83, ZNF830, ZNF836, ZNF839, ZNF84, ZNF841, ZNF843, ZNF852, ZNF862,
ZNF865, ZNF875, ZNF888, ZNF891, ZNF92, ZNFX1, ZNG1C, ZNG1E, ZNHIT1, ZNHIT2, ZNHIT3, ZNRD2, ZNRF1, ZNRF2, ZNRF3, ZP2, ZPR1, ZRANB1, ZRANB2, ZRSR2, ZSCAN10, ZSCAN12, ZSCAN16, ZSCAN2, ZSCAN20,
ZSCAN21, ZSCAN25, ZSCAN26, ZSCAN30, ZSCAN32, ZSWIM3, ZSWIM4, ZSWIM7, ZSWIM8, ZSWIM9, ZUP1, ZW10, ZYG11A, ZYX, ZZEF1, ZZZ3
